# B-CELL ALL

Organism: Homo sapiens
Source: Enrichr library GWAS Catalog 2025
Set type: genes mapped to variants associated with a trait
Resource: https://www.ebi.ac.uk/gwas

Genes (9):
- ARID5B (AT-rich interaction domain 5B)
- CDKN2A (cyclin dependent kinase inhibitor 2A)
- CEBPE (CCAAT enhancer binding protein epsilon)
- ELK3 (ETS transcription factor ELK3)
- ERG (ETS transcription factor ERG)
- GATA3 (GATA binding protein 3)
- IKZF1 (IKAROS family zinc finger 1)
- LHPP (phospholysine phosphohistidine inorganic pyrophosphate phosphatase)
- PIP4K2A (phosphatidylinositol-5-phosphate 4-kinase type 2 alpha)
